DEFB108B (Homo sapiens): relations recorded in curated interaction databases

DEFB108B interacts with AQP6 (IntAct/BioGRID) [PMID 32296183]; GPR152 (IntAct/BioGRID) [PMID 32296183]; SLC13A4 (IntAct/BioGRID) [PMID 32296183].